# normal protein localization to mitochondrion

Organism: Schizosaccharomyces pombe
Source: PomBase single-locus phenotype annotations

A cell phenotype observed in the vegetative growth phase of the life cycle in which the localization of a protein to the mitochondrion is normal (i.e. indistinguishable from wild type).

Genes whose perturbation gives this phenotype (7):
- atg43 (mitophagy receptor Atg43): atg43-deltaC20 (partial_amino_acid_deletion, Not assayed or wild type, cell growth assay) PMID:33138913; atg43-deltaC60-GFP (partial_amino_acid_deletion, Not assayed or wild type, microscopy) PMID:33138913; atg43-deltaC60-GFP (partial_amino_acid_deletion, Not assayed or wild type, Western blot assay) PMID:33138913; 4 more
- atg44 (mitofissin Atg44): atg44delta (deletion, microscopy) PMID:37540145
- cce1 (cruciform cutting endonuclease Cce1): cce1deltaSAP+delta244-258 (partial_amino_acid_deletion, Not assayed or wild type, microscopy) PMID:12823554; cce1deltaSAP (partial_amino_acid_deletion, Not assayed or wild type, microscopy) PMID:12823554
- cdc17 (ATP-dependent DNA replication ligase Cdc17): cdc17-M20A (amino_acid_mutation, Overexpression, cell growth assay) PMID:14752051; cdc17-1-175/M20A/deltaNLS (amino_acid_deletion_and_mutation, Not assayed or wild type, cell growth assay) PMID:14752051; cdc17-1-175 (partial_amino_acid_deletion, Not assayed or wild type, cell growth assay) PMID:14752051; 1 more
- emr1 (ermes regulator Emr1): emr1deltaC (partial_amino_acid_deletion, Not assayed or wild type, microscopy) PMID:33483504; emr1deltaN (partial_amino_acid_deletion, Not assayed or wild type, microscopy) PMID:33483504
- tom70 (TOM complex subunit Tom70): tom70delta (deletion, Western blot assay) PMID:33138913
- yta4 (ATPase Msp1): yta4(AA) (amino_acid_mutation, Overexpression, microscopy) PMID:37590302; yta4(EQ) (amino_acid_mutation, Overexpression, microscopy) PMID:37590302

Identifier: FYPO:0003768
Synonyms: normal protein localisation to mitochondrion; normal protein localization to mitochondria; normal protein localization to mitochondrion during vegetative growth
Parent terms: is a normal protein localization during vegetative growth
